GO term: negative regulation of DNA-templated DNA replication
Species: Bos taurus
Database: Gene Ontology annotations
Description: Any process that stops, prevents, or reduces the frequency, rate or extent of DNA-dependent DNA replication.
Identifier: GO:2000104
Synonyms: negative regulation of DNA-dependent DNA replication
Parent terms: is a negative regulation of DNA replication; is a regulation of DNA-templated DNA replication
Regulates: negatively regulates DNA-templated DNA replication
Child terms with annotated genes: negative regulation of DNA endoreduplication (1); replication fork arrest (2); negative regulation of mitochondrial DNA replication (1); negative regulation of DNA strand resection involved in replication fork processing (1)
Aspect: biological process
Evidence codes: IEA electronic annotation

Genes annotated directly (1):
- CDT1 (chromatin licensing and DNA replication factor 1): involved in, IEA

Further genes annotated to more specific terms (5):
DYNLL1, FBXO5, LIG3, TIMELESS, TIPIN
